Organism: Macaca mulatta
Source: Gene Ontology annotations
Aspect: biological process
Evidence codes: IBA biological aspect of ancestor; IEA electronic annotation

Genes annotated directly (1):
- SLC1A2 (solute carrier family 1 member 2): involved in, IBA

Genes annotated directly: involved in, IEA (5):
SLC1A1, SLC25A12, SLC25A13, SLC25A18, SLC25A22

Further genes annotated to more specific terms (4):
- SLC1A4 (solute carrier family 1 member 4)
- SLC1A5 (solute carrier family 1 member 5)
- SLC1A3 (solute carrier family 1 member 3)
- SLC1A6 (solute carrier family 1 member 6)

GO term: L-aspartate transmembrane transport
The directed movement of L-aspartate across a membrane by means of some agent such as a transporter or a pore.
Identifier: GO:0070778
Parent terms: is a aspartate transmembrane transport; is a L-alpha-amino acid transmembrane transport
Child terms with annotated genes: L-aspartate import across plasma membrane (6)
